Organism: Homo sapiens
Source: miEAA, NPInter precursor

microRNAs (2):
hsa-mir-148a, hsa-mir-148b

microRNA set: COX6A1
